increased telomeric transcript level
Schizosaccharomyces pombe, PomBase single-locus phenotype annotations

A cell phenotype observed in the vegetative growth phase of the life cycle in which the amount of non-coding RNA transcribed from telomeric regions measured in a cell is higher than normal.

Identifier: FYPO:0004573
Synonyms: increased telomeric lncRNA level; increased telomeric transcript level during vegetative growth
Parent terms: is a increased ncRNA level during vegetative growth

Genes whose perturbation gives this phenotype (15):
- clr4 (histone lysine H3-K9 methyltransferase (Suv39) Clr4): clr4delta (deletion, reporter gene assay) PMID:17512405
- abo1 (ATPase histone chaperone Abo1): abo1delta (deletion, transcript expression level) PMID:32269268; abo1delta (deletion, quantitative PCR) PMID:32269268
- vip1 (RNA-binding protein Vip1): vip1delta (deletion, transcript expression level) PMID:25398909
- ppm1 (leucine carboxyl methyltransferase Ppm1): ppm1delta (deletion, transcript expression level) PMID:25398909
- cay1 (cactin): cay1delta (deletion, transcript expression level) PMID:25398909
- SPOM_SPBC2A9.02 (NAD-dependent epimerase/dehydratase family protein): SPBC2A9.02delta (deletion, transcript expression level) PMID:25398909
- cid14 (TRAMP complex poly(A) polymerase subunit Cid14): cid14delta (deletion, reporter gene assay) PMID:17512405
- lsd2 (histone demethylase SWIRM2): lsd2-deltaC (partial_amino_acid_deletion, Knockdown, quantitative PCR) PMID:32295063
- mtr4 (TRAMP complex ATP-dependent RNA helicase subunit Mtr4): mtr4-1 (unknown, Not assayed or wild type, reporter gene assay) PMID:17512405
- rap1 (telomere-binding protein Rap1): rap1delta (deletion, transcript expression level) PMID:25398909
- dis3 (3'-5' exoribonuclease subunit Dis3): dis3-54 (amino_acid_mutation, Not assayed or wild type, reporter gene assay) PMID:17512405
- dcr1 (dicer): dcr1delta (deletion, reporter gene assay) PMID:17512405
- mpn1 (3'-5'-RNA exonuclease Mpn1): mpn1delta (deletion, transcript expression level) PMID:25398909; mpn1delta (deletion, transcript expression level) PMID:23022480
- poz1 (protein Poz1): poz1delta (deletion, transcript expression level) PMID:25398909; poz1-W209A (amino_acid_mutation, Not assayed or wild type, transcript expression level) PMID:24240238
- pof3 (F-box protein Pof3): pof3delta (deletion, transcript expression level) PMID:25398909
